Organism: Rattus norvegicus
Source: Alliance of Genome Resources disease annotations
Evidence codes: IEP expression pattern; IMP mutant phenotype

Associated genes (3):
- Ntrk1 (neurotrophic receptor tyrosine kinase 1): implicated, IMP PMID:21719352
- Fcgr3a (Fc gamma receptor 3A): implicated, IMP PMID:20589683
- Ngf (nerve growth factor): marker, IEP PMID:17667845

Disease: myofascial pain syndrome
Muscular pain in numerous body regions that can be reproduced by pressure on TRIGGER POINTS, localized hardenings in skeletal muscle tissue. Pain is referred to a location distant from the trigger points. A prime example is the TEMPOROMANDIBULAR JOINT DYSFUNCTION SYNDROME.
Identifier: DOID:431
Synonyms: myofascial pain syndromes; Myofascial Trigger Point Pain
Parent terms: is a muscular disease; is a syndrome; is a myopathy
